# PMC4636226-pone.0141171.s004.xls-Genes UP mRNA-Unnamed 11

Organism: Homo sapiens
Source: Enrichr library Rummagene signatures
Set type: gene sets mined from supplementary tables of open-access papers
Resource: https://rummagene.com/

Labelled up (1742):
A1BG, AAGAB, AAMP, AARS1, ABCF2, ABCF2-H2BK1, ABHD14A, ABHD17A, ABI3, ABRACL, ABRAXAS1, ACAA2, ACADM, ACAT1, ACO2, ACOT8, ACP5, ACSL5, ACSS1, ACTB, ACTL6A, ACTR2, ACTR3, ACTR6, ADA,
ADAM10, ADD3, ADGRE2, ADGRE5, ADGRG1, ADH5, ADSL, ADTRP, AGFG1, AGTRAP, AHCY, AHCYL1, AHSA1, AIDA, AIFM1, AK2, AKR1A1, AKR7A2, AKR7A3, AKR7L, ALDH18A1, ALDH9A1, ALDOA, ALDOC, ALG3,
ALG8, ALKBH7, ALOX5AP, ANAPC11, ANAPC13, ANAPC16, ANAPC7, ANP32A, ANP32B, ANP32CP, ANTKMT, ANXA2, ANXA2P2, ANXA4, ANXA5, ANXA6, AOAH, AP1M1, AP1S1, AP1S2, AP2B1, AP2M1, AP2S1, APEH, APEX1,
APMAP, APOBEC3B, APOBEC3D, APOBEC3F, APOBEC3G, APOBEC3H, APOL1, APOL2, APRT, ARF3, ARFRP1, ARL1, ARL2, ARL5A, ARL6IP5, ARL6IP6, ARMC6, ARPC1B, ARPC2, ARPC3, ARPC4, ARPC5, ARRDC3, ASAH1, ASCC1,
ASH2L, ATF1, ATG3, ATIC, ATOX1, ATP13A3, ATP1A1, ATP2B4, ATP5F1A, ATP5F1B, ATP5F1C, ATP5F1D, ATP5F1E, ATP5F1EP2, ATP5MC1, ATP5MC2, ATP5MC3, ATP5ME, ATP5MF, ATP5MJ, ATP5MK, ATP5PB, ATP5PD, ATP5PF, ATP5PO,
ATP6AP2, ATP6V0E1, ATP6V0E2, ATP6V1D, ATP6V1F, ATPAF1, ATRAID, ATXN10, AURKAIP1, AZI2, B3GALT6, BABAM1, BAG1, BANF1, BATF, BAX, BBLN, BCL2, BCL2L1, BCL2L12, BCL2L13, BEX3, BID, BIN1, BLCAP,
BLOC1S1, BLVRA, BMI1, BOLA3, BORCS7, BRK1, BSG, BST2, BZW2, C1QBP, CA5B, CALCOCO2, CALHM6, CALM2, CALM3, CALR, CANX, CAP1, CAPG, CAPN1, CAPN2, CAPZB, CASP1, CASP4, CASP5,
CASP6, CAT, CBFB, CBR1, CBX1, CBX3, CCDC107, CCDC124, CCDC167, CCDC32, CCDC85B, CCDC90B, CCDC97, CCNB1IP1, CCND3, CCNG1, CCNI, CCT3, CCT5, CCT6A, CCT7, CCT8, CD164, CD2, CD244,
CD27, CD300A, CD320, CD37, CD38, CD3D, CD3E, CD3G, CD46, CD48, CD52, CD53, CD63, CD69, CD7, CD74, CD79B, CD81, CD82, CD8A, CD8B, CD8B2, CDC26, CDC37, CDC42,
CDC42EP3, CDC50A, CDIPT, CDK2AP2, CDK4, CDK6, CEACAM21, CENPB, CENPK, CERS2, CERS4, CFAP298, CFAP97, CFDP1, CFL1, CFLAR, CFP, CHCHD1, CHCHD10, CHCHD2, CHCHD2P9, CHCHD3, CHCHD5, CHCHD7, CHID1,
CHMP2A, CHMP5, CHMP6, CHP1, CHST12, CHST2, CHTF8, CIAO1, CIAO2A, CIAPIN1, CINP, CISH, CITED4, CKLF, CKS1B, CLIC3, CLNS1A, CLPP, CLPTM1L, CLSTN3, CMC1, CMC2, CMPK2, CMSS1, CMTM3,
CNDP2, CNIH1, CNN2, CNOT11, CNPY2, CNPY3, COA3, COA4, COA5, COA6, COA8, COASY, COG4, COMMD3, COMMD3-BMI1, COMMD4, COMMD6, COMMD7, COMMD8, COMT, COPA, COPB2, COPE, COPS5, COPS6,
COPS7B, COPS9, COPZ1, COQ4, COQ9, CORO1A, CORO1B, COTL1, COX11, COX14, COX16, COX5A, COX5B, COX6A1, COX6B1, COX6C, COX7A2L, COX7C, COX8A, COXFA4, CPNE1, CPNE3, CREB3, CREBL2, CREG1,
CRELD1, CRELD2, CRLS1, CSK, CST7, CSTB, CTDNEP1, CTDSP1, CTNNBL1, CTSC, CTSD, CTSG, CTSH, CTSS, CTSW, CTSZ, CUEDC2, CWC27, CX3CR1, CXXC5, CYB561A3, CYB5A, CYB5B, CYB5R1, CYB5R4,
CYBA, CYBC1, CYC1, CYFIP2, CYP4V2, DACT1, DAD1, DAP3, DARS1, DBI, DBNL, DCAF11, DCAF13, DCK, DCPS, DCTD, DCTN2, DCTN3, DCTPP1, DDB1, DDOST, DDT, DDTL, DDX41, DDX60,
DECR1, DEFA5, DEK, DENND2D, DENR, DERA, DERPC, DEXI, DGUOK, DHPS, DHRS4, DHRS4L1, DHRS4L2, DHRS7, DIAPH1, DMAC1, DNAJC10, DNAJC19, DNAJC4, DNASE2, DNPH1, DPH2, DPH5, DPM2, DPM3,
DPP3, DPP4, DPY30, DRAP1, DRC2, DRG1, DSTN, DTX3L, DTYMK, DUSP1, DUSP23, DUT, DYNC1I2, DYNLL1, DYNLRB1, EAF2, EBAG9, EBNA1BP2, EBPL, ECH1, ECHDC1, ECHS1, ECI1, ECI2, EDF1,
EEF1B2, EEF1E1, EFCAB14, EFR3A, EFTUD2, EGLN1, EIF2AK2, EIF2S1, EIF2S2, EIF2S3, EIF2S3B, EIF3E, EIF3F, EIF3G, EIF3H, EIF3I, EIF3J, EIF3K, EIF4A2, EIF4E3, EIF4EBP2, EIF4EBP3, EIF6, ELANE, ELAVL1,
ELF4, ELOB, ELOF1, ELOVL1, ELP3, ELP5, ELP6, EMC4, ENO1, ENO3, ENY2, EPRS1, EPSTI1, ERAP1, ERGIC1, ERGIC2, ERGIC3, ERI3, ERP29, ERP44, ESYT1, ESYT2, ETFA, ETFB, ETHE1,
ETS1, EVI2B, EXOC4, EXOC5, EXOSC1, EXOSC5, FAABTP, FAAP20, FABP5, FABP5P3, FAM120A, FAM13A, FAM162A, FAM174C, FAM204A, FAM219B, FAM89B, FARSA, FARSB, FAU, FBL, FBXL8, FBXO6, FCER1G, FCF1,
FCGR3A, FCGR3B, FCN1, FCN2, FCRL3, FCRL5, FDFT1, FDPS, FERMT3, FGFR1OP2, FGR, FH, FIBP, FKBP1A, FKBP1C, FKBP2, FKBP3, FKBP5, FLI1, FLOT2, FLYWCH2, FMC1, FMC1-LUC7L2, FN3KRP, FOS,
GABARAP, GABARAPL2, GADD45GIP1, GALM, GALNT11, GALNT2, GAPDH, GART, GATD3, GBP1, GBP2, GBP3, GCSAM, GDI2, GEMIN7, GET3, GFER, GFUS, GGCT, GHDC, GHITM, GIMAP1, GIMAP4, GIMAP5, GIMAP6,
GLIPR2, GLO1, GLOD4, GLRX, GLRX3, GLRX5, GLT8D1, GLYR1, GMDS, GMFG, GMPR2, GNAI2, GNB2, GNG2, GNG5, GNG5B, GNPAT, GNPDA1, GNPTAB, GNS, GOT2, GPI, GPR160, GPR171, GPS1,
GPX1, GPX4, GPX7, GRHPR, GRK6, GRN, GRSF1, GSDMD, GSK3A, GSR, GSTK1, GSTO1, GSTP1, GTF2A2, GTF2H3, GTF3A, GTF3C6, GYS1, GZMA, GZMB, GZMH, GZMK, GZMM, H1-0, H2AC25,
H2BC13, H3-3A, H3-5, HACD2, HACD4, HADH, HADHA, HADHB, HAT1, HAUS1, HAUS4, HAX1, HBA1, HBA2, HBB, HBD, HBE1, HCFC1R1, HCLS1, HCST, HDAC1, HDAC2, HDDC2, HDDC3, HDGF,
HDHD2, HDHD5, HELZ2, HENMT1, HERC3, HERC6, HEXB, HIBADH, HIGD1A, HIGD2A, HIGD2B, HIKESHI, HINT1, HINT2, HK1, HLA-DRA, HLA-DRB1, HLA-DRB3, HLA-DRB4, HLA-DRB5, HM13, HMG20B, HMGA1, HMOX2, HNRNPA2B1,
HNRNPA3, HNRNPC, HNRNPCL1, HNRNPCL2, HNRNPCL4, HNRNPH3, HNRNPM, HNRNPR, HPF1, HPRT1, HPS3, HSD17B12, HSD17B4, HSPA8, HSPB1, HSPD1, HSPE1, HTATIP2, HTATSF1, HVCN1, IAH1, IARS1, IARS2, ICAM2, ICE2,
ICMT, IDH2, IER3IP1, IFI27, IFI27L1, IFI27L2, IFI30, IFI35, IFI44, IFI44L, IFIH1, IFIT1, IFIT1B, IFIT3, IFITM1, IFITM2, IFITM3, IFNGR2, IGBP1, IGBP1C, IL10RB, IL12RB1, IL2RA, IL2RG, ILK,
IMMP1L, IMPDH1, IMPDH2, ING4, INTS8, IPCEF1, IPO4, IPO7, IQGAP1, IRF2, IRF7, IRF8, ISG15, ISG20, ISOC2, ISY1, ISY1-RAB43, ITGB1BP1, ITGB2, ITGB7, ITM2A, ITPA, JKAMP, JPT1, JTB,
KARS1, KDELR1, KDSR, KHDRBS1, KIAA0040, KIAA0930, KIAA2013, KLF6, KLF9, KLHDC3, KLRC4-KLRK1, KLRD1, KLRG1, KLRK1, KRCC1, KRTCAP2, KYAT3, LAG3, LAMP2, LAMP3, LAMTOR1, LAMTOR2, LAMTOR4, LAP3, LASP1,
LBH, LBHD1, LBR, LCK, LCMT1, LCP1, LDHB, LDLRAP1, LETMD1, LGALS3BP, LGALS9, LGALS9B, LGALS9C, LIME1, LIMS1, LIPA, LMAN1, LMAN2, LMBR1, LPAR6, LPCAT1, LPXN, LRP10, LRRC41, LRRC61,
LRRC75A, LRRC8D, LSM10, LSM12, LSM4, LSM5, LSM6, LSM7, LTA4H, LY6E, LY75, LY75-CD302, LY9, LYPLA1, LYPLA2, LYRM1, LYRM4, LYZ, LZIC, M6PR, MACROH2A1, MAD1L1, MAGED2, MAL, MAN1A1,
MAP2K1, MAPK1, MAPK14, MAPK9, MAPKAPK3, MARK2, MAT2B, MATK, MCM3, MCTS1, MDFIC, MDH1, ME2, MEA1, MEAF6, METRN, METTL23, METTL5, MFF, MFHAS1, MFNG, MFSD1, MGAT1, MGMT, MGST3,
MICOS10, MICOS13, MIEN1, MIF, MITD1, MLEC, MNAT1, MNDA, MOCS2, MPC2, MPG, MPHOSPH6, MPI, MPO, MPV17, MRPL1, MRPL11, MRPL12, MRPL14, MRPL15, MRPL16, MRPL18, MRPL20, MRPL21, MRPL23,
MRPL24, MRPL28, MRPL34, MRPL36, MRPL37, MRPL40, MRPL43, MRPL48, MRPL51, MRPL52, MRPL57, MRPS11, MRPS12, MRPS15, MRPS18C, MRPS23, MRPS26, MRPS31, MRPS33, MRPS34, MRPS5, MRPS6, MSN, MSRB1, MT1X,
MT2A, MTCH2, MTERF1, MTG2, MTHFD1, MTHFS, MTIF3, MTLN, MVP, MX1, MX2, MYB, MYCBP, MYG1, MYL12A, MYL12B, MYL6, MZT2A, MZT2B, NAA11, NAA38, NAALADL1, NABP2, NACA, NADK,
NAP1L1, NAPRT, NASP, NAXE, NBDY, NBR1, NCAPD2, NCKAP1L, NDFIP1, NDRG3, NDUFA1, NDUFA10, NDUFA11, NDUFA12, NDUFA13, NDUFA2, NDUFA7, NDUFA8, NDUFAB1, NDUFAF2, NDUFAF3, NDUFAF8, NDUFB1, NDUFB10, NDUFB2,
NDUFB3, NDUFB5, NDUFB6, NDUFB7, NDUFB8, NDUFB9, NDUFS4, NDUFS5, NDUFS6, NDUFS7, NDUFS8, NEDD8, NEK7, NEK9, NELFB, NGLY1, NHEJ1, NHERF1, NHP2, NIPSNAP1, NIT2, NKG7, NME1, NME1-NME2, NME2,
NME2P1, NME4, NMI, NMRAL1, NNT, NOA1, NOLC1, NOP10, NPC2, NPDC1, NPM1, NPM3, NPRL3, NPTN, NRDC, NSA2, NSFL1C, NSMCE1, NT5C, NT5C3A, NT5DC1, NTPCR, NUCB1, NUCB2, NUDC,
NUDCD2, NUDCD3, NUDT1, NUDT2, NUDT22, NUDT5, NUP42, NUTF2, NXPE3, OARD1, OAS1, OAS2, OAS3, OAZ1, OAZ2, OCEL1, OCIAD1, OCIAD2, OGDH, OLA1, OMA1, ORC3, ORC4, ORMDL2, ORMDL3,
OST4, OSTC, OSTF1, OSTM1, OXA1L, OXCT1, OXNAD1, P2RX5, P4HB, PA2G4, PAFAH1B3, PAICS, PAK2, PAM16, PAPSS1, PARK7, PARP1, PARP12, PARP16, PARP4, PARP9, PARVB, PCBP1, PCED1B, PCGF5,
PCID2, PCK2, PCMT1, PCMTD1, PDAP1, PDCD10, PDCD2, PDCD5, PDCD6, PDE6D, PDHA1, PDIA3, PDIA4, PDIA6, PDLIM1, PDLIM2, PDS5A, PEA15, PEF1, PEPD, PEX19, PFDN1, PFDN4, PFKL, PFKP,
PFN1, PGAM1, PGAM4, PGAM5, PGD, PGLS, PGM1, PHB1, PHF11, PHPT1, PIGK, PIGP, PIGY, PIK3AP1, PIM1, PIN1, PIP4K2A, PITPNA, PITPNB, PKIA, PKM, PLAC8, PLEK, PLEKHB1, PLEKHF2,
PLEKHJ1, PLGRKT, PLPBP, PLSCR1, PLSCR3, PMVK, PNKD, PNP, POC1B, POLD2, POLD4, POLE4, POLR1D, POLR2E, POLR2F, POLR2G, POLR2H, POLR2I, POLR2L, POLR3H, POMGNT1, POP5, PPA1, PPA2, PPCS,
PPIA, PPIB, PPID, PPIE, PPIL3, PPM1G, PPM1M, PPP1CA, PPP1R14B, PPP2CB, PPP2R3C, PPP2R5D, PPP3CB, PPT1, PRAF2, PRCP, PRDM1, PRDX1, PRDX2, PRDX3, PRDX4, PRDX5, PRDX6, PRELID1, PRF1,
PRKACA, PRKACB, PRKAG1, PRKAR1B, PRMT1, PRMT2, PRMT5, PRPS2, PRPSAP1, PRPSAP2, PRR13, PRR5, PRR5L, PRTN3, PRUNE1, PSENEN, PSMA2, PSMA5, PSMA6, PSMA7, PSMB1, PSMB10, PSMB6, PSMC4, PSMC5,
PSMD1, PSMD13, PSMD14, PSMD2, PSMD4, PSMD8, PSMD9, PSME1, PSME2, PSME3IP1, PSMF1, PSMG1, PSMG4, PTDSS1, PTEN, PTGER2, PTGES2, PTMS, PTP4A2, PTPA, PTPMT1, PTPN18, PTPN2, PTPN22, PTPN9,
PTPRC, PTPRCAP, PTPRF, PTRHD1, PUM2, PUS1, PYCARD, PYCR2, PYGO2, PYHIN1, QDPR, QSOX1, RAB10, RAB11A, RAB24, RAB27A, RAB29, RAB37, RAB4B, RAB5B, RAB6A, RAB6C, RAB6D, RAB7A, RAC2,
RACK1, RALB, RALBP1, RALY, RAN, RANBP1, RANGRF, RAP1A, RAVER1, RB1, RBBP4, RBBP7, RBCK1, RBIS, RBL2, RBM14, RBM14-RBM4, RBX1, RCC1, RDH11, RECQL, REEP5, REPIN1, RER1, REXO2,
RFC4, RFXANK, RGS10, RGS19, RGS3, RHOA, RHOB, RHOC, RHOT1, RIGI, RINL, RMND5B, RNASEH2B, RNASEH2C, RNASEK, RNF167, RNF181, RNF187, RNF31, RNPEP, ROMO1, RPA1, RPA2, RPA3, RPAP3,
RPIA, RPL10A, RPL11, RPL12, RPL14, RPL15, RPL17, RPL18, RPL21, RPL22, RPL22L1, RPL23, RPL23A, RPL24, RPL26, RPL26L1, RPL27, RPL27A, RPL28, RPL29, RPL30, RPL31, RPL32, RPL34, RPL35A,
RPL36, RPL36A, RPL36AL, RPL37, RPL37A, RPL37AP8, RPL38, RPL39, RPL5, RPL7, RPL8, RPLP0, RPLP0P6, RPLP1, RPN1, RPN2, RPP25L, RPS10, RPS11, RPS12, RPS13, RPS14, RPS15, RPS15A, RPS16,
RPS17, RPS2, RPS20, RPS21, RPS23, RPS24, RPS27A, RPS27L, RPS29, RPS3, RPS4X, RPS5, RPS6KA1, RPS6KA3, RPS7, RPSA, RPSA2, RPUSD3, RRAGC, RRAS, RRS1, RSAD1, RSAD2, RSU1, RTCB,
RTF2, RTL8A, RTL8B, RTL8C, RTN3, RTRAF, RUFY1, RUVBL1, RUVBL2, RWDD1, S100A11, S100A4, S100A6, S100A8, S100A9, S100B, SAE1, SAMD3, SAMD9L, SAMHD1, SAMM50, SARNP, SARS1, SCFD1, SCOC,
SCP2, SDF2L1, SDHAF3, SDHC, SDHD, SEC11A, SEC13, SEC31A, SEC61B, SEC61G, SELENOF, SELENOH, SELENOW, SELL, SELPLG, SEM1, SENP3, SEPTIN2, SEPTIN7, SERF2, SERGEF, SERPINB1, SERPINB6, SET, SETD3,
SETSIP, SF3A3, SFT2D1, SH2D3C, SH3BGRL, SH3BGRL3, SH3BP1, SH3BP5, SH3YL1, SHISA5, SHISAL2A, SHMT2, SIGMAR1, SIRPB1, SIRPG, SIRT2, SIT1, SKA2, SKAP1, SKIC8, SKP1, SLA2, SLAMF6, SLAMF7, SLC25A11,
SLC25A20, SLC25A23, SLC25A46, SLC25A5, SLC35A4, SLC35B2, SLC35D2, SLC38A10, SLC39A1, SLC39A3, SLC39A8, SLC40A1, SLC46A3, SLC50A1, SLC66A3, SLC71A2, SLX9, SMARCB1, SMIM11, SMIM19, SMIM20, SMIM29, SMIM30, SMPD1, SMS,
SNAP23, SNAP29, SNAPC5, SNAPIN, SND1, SNF8, SNRPC, SNRPD2, SNRPD3, SNRPE, SNRPN, SNURF, SNX1, SNX14, SNX15, SNX17, SNX19, SNX3, SNX32, SNX6, SOCS2, SOD1, SP110, SP140, SP140L,
SPACDR, SPAG7, SPATS2L, SPCS1, SPCS2, SPG21, SPI1, SPINT2, SPN, SPON2, SPOUT1, SPRYD3, SQOR, SREBF2, SRF, SRI, SRM, SRP14, SRP9, SSBP1, SSNA1, SSR1, SSR2, SSR3, SSRP1,
SSU72, ST13, ST13P4, ST13P5, ST6GAL1, STAMBP, STARD3NL, STAT1, STAT2, STIP1, STK16, STK26, STMN1, STMP1, STN1, STOM, STOML2, STRADB, STUB1, STX8, STYX, SUCLG1, SUCLG2, SUGT1, SUMF2,
SUMO2, SUPT20H, SUPT4H1, SUZ12, SYNGR2, SYTL3, TADA3, TAF10, TAF12, TAGLN2, TALDO1, TAPBPL, TARS1, TATDN1, TAX1BP3, TBC1D1, TBCA, TBCB, TCEA1, TCEA3, TCEAL8, TCL1A, TCTA, TESC, TEX264,
TFCP2, TFDP1, TFDP3, THAP11, THAP4, THEM4, THEMIS, THOC3, THOC6, THOC7, THYN1, TIGIT, TIMM13, TIMM8B, TIMMDC1, TIMP1, TKFC, TLN1, TM2D1, TM7SF3, TMBIM4, TMBIM6, TMCO1, TMED3, TMED9,
TMEM101, TMEM106C, TMEM123, TMEM126B, TMEM141, TMEM147, TMEM14B, TMEM14C, TMEM14DP, TMEM14EP, TMEM160, TMEM18, TMEM205, TMEM208, TMEM218, TMEM230, TMEM250, TMEM256, TMEM258, TMEM35B, TMEM42, TMEM59, TMEM69, TMEM87B, TMOD3,
TMSB10, TMSB4X, TMX1, TMX2, TNFAIP8, TNFSF10, TNFSF12, TNFSF12-TNFSF13, TNFSF8, TOB1, TOMM5, TOMM6, TOP2B, TOR1A, TOR2A, TOR3A, TPD52, TPD52L2, TPM3, TPP1, TPRKB, TPST2, TRADD, TRAF3IP3, TRAFD1,
TRAK2, TRANK1, TRAPPC1, TRAPPC3, TRAPPC5, TRAPPC6A, TRAT1, TREX1, TRIM14, TRIM35, TRIM69, TRMT112, TRPT1, TRPV2, TSEN15, TSLIG1, TSPAN17, TSPAN3, TSPAN31, TSPO, TSR3, TSTD1, TTC1, TTC38, TWF2,
TXN, TXN2, TXNDC12, TXNDC15, TXNDC17, TXNDC9, TXNL1, TXNL4A, TYMP, TYROBP, TZMP1, UBA2, UBA3, UBB, UBE2D2, UBE2E1, UBE2L3, UBE2L5, UBE2L6, UBE2M, UBE2V2, UBIAD1, UBL5, UBL7, UBLCP1,
UBQLN2, UBQLN4, UBR7, UBXN1, UCHL3, UCHL5, UCP2, UFC1, UFD1, UGCG, UGP2, UHMK1, UNC45A, UNC50, UNC93B1, UPP1, UQCC2, UQCR10, UQCR11, UQCRB, UQCRC1, UQCRC2, UQCRH, UQCRHL, UQCRQ,
URM1, UROD, USB1, USO1, USP18, USP41P, UTP6, VAMP4, VAMP5, VAMP8, VASP, VAT1, VCL, VDAC2, VEGFB, VIM, VKORC1, VMP1, VPS26B, VPS26C, VPS35, VPS35L, VPS36, VPS72, VRK3,
VSIR, VTI1B, WARS1, WASHC3, WBP1L, WDR1, WDR54, WDR77, WDR83OS, WRNIP1, XAF1, XBP1, XPOT, XRCC1, XRCC5, XRCC6, XRN2, XTBD1, YBEY, YBX1, YBX3, YIF1A, YIF1B, YIPF1, YWHAH,
YWHAQ, ZCRB1, ZDHHC2, ZFAND1, ZMAT5, ZNF277, ZNF512, ZNF524, ZNF585A, ZNF585B, ZNF664, ZNF688, ZNF706, ZNF787, ZNHIT1, ZSWIM7, ZYX

Study: PMC4636226
